Organism: Caenorhabditis elegans
Source: WormBase anatomy annotations

Genes expressed here (43):
- agr-1 (Agrin): WBPaper00030960 | enriched, WBPaper00061340; WBPaper00061651
- unc-8 (Degenerin unc-8): WBPaper00064848 | enriched, WBPaper00061340
- nlp-11 (Neuropeptide-like peptide 11): WBPaper00004975
- nlp-6 (Neuropeptide-Like Protein): WBPaper00004975 | enriched, WBPaper00061340
- tcl-2 (T-cell defective protein 2): WBPaper00005832
- ceh-32 (Homeobox protein ceh-32): WBPaper00060123 | enriched, WBPaper00061340; WBPaper00061651
- ref-2 (Zinc finger transcription factor ref-2): WBPaper00053165 | enriched, WBPaper00061340
- nmgp-1 (Neuronal Membrane GlycoProtein): WBPaper00062210
- mapk-15 (Mitogen-activated protein kinase 15): WBPaper00051560 | enriched, WBPaper00061340
- top-1 (DNA topoisomerase 1): WBPaper00040927
- goa-1 (Guanine nucleotide-binding protein G(o) subunit alpha): WBPaper00002141
- srab-12 (Serpentine Receptor, class AB (class A-like)): WBPaper00024667
- lys-1 (Lysozyme-like protein 1): WBPaper00005382
- eat-20 (Abnormal pharyngeal pumping eat-20): WBPaper00003907
- daf-9 (3-ketosteroid oxygenase;Cytochrome P450): WBPaper00005086
- unc-47 (Vesicular GABA transporter): uncertain, WBPaper00050266
- pnc-1 (nicotinamidase): WBPaper00045161
- aqp-6 (Aquaporin): WBPaper00029039 | enriched, WBPaper00061340
- ttll-11 (Tubulin polyglutamylase ttll-11): WBPaper00053343
- deg-3 (Acetylcholine receptor subunit alpha-type deg-3): WBPaper00002167
- che-2 (WD_REPEATS_REGION domain-containing protein): WBPaper00003761 | enriched, WBPaper00061340
- eat-4 (Major facilitator superfamily (MFS) profile domain-containing protein;putative vesicular glutamate transporter eat-4): WBPaper00003349; WBPaper00044482; WBPaper00060815; 1 more | enriched, WBPaper00061340
- egl-4 (cGMP-dependent protein kinase;cGMP-dependent protein kinase egl-4): WBPaper00005621
- trpa-1 (Ion transport domain-containing protein;Transient receptor potential cation channel subfamily A member 1 homolog): WBPaper00029313
- acc-2 (Acetylcholine-gated chloride channel subunit acc-2): WBPaper00060815
- daf-1 (Cell surface receptor daf-1): WBPaper00004282
- sox-2 (HMG box domain-containing protein;Transcription factor sox-2): WBPaper00047042; WBPaper00048517 | enriched, WBPaper00061340
- mir-124 (ncRNA): WBPaper00035973
- unc-103 (Cyclic nucleotide-binding domain-containing protein;Potassium voltage-gated channel unc-103): WBPaper00027020
- elp-1 (Echinoderm microtubule-associated protein-like elp-1;HELP domain-containing protein): WBPaper00032363
- oig-1 (Immunoglobulin domain-containing protein oig-1): uncertain
- osm-6 (Intraflagellar transport protein 52 C-terminal domain-containing protein): WBPaper00002980 | enriched, WBPaper00061340
- lin-41 (Protein lin-41): WBPaper00061922
- madd-4 (Protein madd-4): WBPaper00040335
- deg-1 (Degenerin deg-1): WBPaper00002711 | enriched, WBPaper00061340
- trp-4 (Ion transport domain-containing protein): WBPaper00060815 | enriched, WBPaper00061340
- mec-6 (Mechanosensory abnormality protein 6): WBPaper00005591
- nfyb-1 (Nuclear transcription factor Y subunit nfyb-1): WBPaper00064848
- flp-3 (TPLGTMRF-amide): WBPaper00003889; WBPaper00024197; WBPaper00060815; 2 more | enriched, WBPaper00061340; WBPaper00061651
- ceh-48 (One cut domain family member): WBPaper00060123 | enriched, WBPaper00061340
- sax-7 (Fibronectin type-III domain-containing protein;Neuroglian): uncertain
- exc-7 (RRM domain-containing protein): WBPaper00058767 | enriched, WBPaper00061340
- nfya-1 (Nuclear transcription factor Y subunit nfya-1): WBPaper00064848

Genes expressed here: WBPaper00034741 (4):
- inx-12 (Innexin-12)
- inx-18 (Innexin)
- unc-7 (Innexin;Innexin unc-7)
- unc-9 (Innexin;Innexin unc-9)

Genes expressed here: WBPaper00060123 (13):
ceh-100, ceh-18, ceh-21, ceh-30, ceh-38, ceh-39, ceh-41, ceh-43, ceh-44, ceh-58, ceh-74, ceh-82, ceh-88

Genes expressed here: enriched, WBPaper00061340 (256):
K08F8.7, F53G12.4, dylt-2, B0222.15, lgc-57, C05E11.3, T10B5.4, che-13, calf-1, rab-3, daf-10, gasr-8, fbxb-69, ift-74, T14B4.8, alr-1, ugt-50, osm-12, C31H5.5, cpx-1, tctn-1, ric-19, hot-6, osta-1, B0563.6,
ZK757.2, bbs-4, egl-18, sue-1, npr-33, Y57E12AR.1, Y57G11B.6, K11H12.7, cah-6, wdr-60, ZK721.3, che-3, sqr-1, dhrr-1, ift-139, lron-3, mks-6, F01E11.3, C04B4.4, C27A2.8, ZC132.11, dyf-1, T03G11.10, magu-3, tent-5,
his-35, nssp-60, dhs-17, R01H2.8, Y17G7B.22, unc-1, mks-5, dyf-5, C44B11.6, F15G9.5, T22E5.6, srp-6, cle-1, K05B2.2, nssp-84, F32B5.1, F13E6.2, snt-1, set-11, elt-6, mks-1, lin-2, ift-81, C02B10.3, R07E5.17,
che-12, osm-5, twk-13, zmp-5, egl-47, cah-2, gar-2, F47G4.5, F59B10.2, F49C5.7, nhr-213, unc-58, F59G1.4, F31A3.5, dyf-3, lgc-58, F54E4.3, nphp-4, ZK287.1, nstp-10, F55G1.15, lec-3, xbx-4, casy-1, ehs-1,
C25B8.8, slc-17.1, tbcb-1, cls-1, pghm-1, ift-20, R10E11.5, ifta-2, B0302.5, lfi-1, F22F4.5, glb-14, ets-5, tmem-17, ifta-1, hsp-16.41, cfz-2, che-11, T02G5.3, ZK813.5, R09A8.5, mksr-2, mksr-1, C33A12.3, tmem-138,
nhr-154, lag-2, D2096.6, F57B7.2, hsp-16.2, dyf-2, mec-9, tppp-1, tmem-218, zfh-2, nhr-15, cest-26, C33A12.4, unc-41, ZC443.2, dyf-6, cert-1, cla-1, Y54G2A.26, H03A11.2, T19C3.3, bbs-1, dyf-11, sup-12, vhp-1,
egl-21, bbln-1, nhr-194, lhpp-1, clc-6, dsl-1, twk-17, tba-6, nssp-7, F35A5.8, hsp-16.48, mfsd-6, hil-7, clc-31, aqp-12, npr-29, F22B7.9, glb-20, grd-12, ZC13.2, daf-19, picc-1, rig-5, dyf-13, maph-9,
F49E12.8, mks-2, cdh-9, R11G1.1, F32H2.7, nphp-2, spp-2, ZK1320.13, F19G12.11, amt-3, mks-3, ZK1067.4, arl-3, jbts-14, T19D12.6, dhhc-11, marc-5, W01D2.3, F49E10.4, F48E3.9, Y71G12B.31, F55E10.5, C14A11.5, Y54E10BL.3, ccep-290,
C54H2.4, bbs-9, K01D12.7, bbs-5, T28D6.4, C43H6.6, ZC581.9, acc-3, acr-12, kmo-2, frm-8, C08G9.1, cfh-1, xbx-1, sbt-1, rab-28, pfut-1, lin-5, bbs-2, klp-6, W05H12.1, F41E7.9, tmem-231, C04A11.1, T23F2.3,
Y97E10C.1, K07C11.10, osm-1, nphp-1, unc-53, sdz-24, msi-1, C09D4.1, tbc-7, F57B1.5, igcm-4, mfb-1, C35E7.4, F09B12.5, gcy-28, lgc-20, Y53F4B.62, F59F3.6, prp-6, tmem-107, ptp-3, ttr-3, arl-13, lntl-1, nssp-35,
syd-1, Y102A11A.9, bbs-8, drn-1, Y17D7B.10, F58H1.5

Genes expressed here: enriched, WBPaper00061340; WBPaper00061651 (26):
- AH9.6 (uncharacterized protein)
- B0393.7 (EGF-like domain-containing protein)
- C01G5.25 (uncharacterized protein)
- C45G9.11 (uncharacterized protein)
- C52G5.3 (uncharacterized protein)
- che-10 (Rootletin)
- D1081.6 (Carn_acyltransf domain-containing protein)
- D2007.2 (MSP domain-containing protein;Major sperm protein)
- dyf-18 (Protein kinase domain-containing protein)
- F35D11.1 (Protein quiver)
- F36H9.7 (UPAR/Ly6 domain-containing protein)
- F58H7.1 (Fibronectin type-III domain-containing protein)
- glna-3 (Putative glutaminase 3)
- klp-13 (Kinesin-like protein)
- nssp-4 (uncharacterized protein)
- nssp-72 (Neuropeptide-Like Protein)
- spe-46 (uncharacterized protein)
- T05C12.11 (uncharacterized protein)
- tba-9 (Tubulin alpha chain)
- tbb-4 (Tubulin beta-4 chain)
- tpan-1 (Antitoxin)
- twk-18 (TWiK family of potassium channels protein 18)
- twk-9 (Potassium channel domain-containing protein;TWiK family of potassium channels protein 9)
- twnk-1 (SF4 helicase domain-containing protein)
- Y97E10AL.1 (Protein stum homolog)
- zchc-1A (Zinc finger C2HC domain-containing protein zchc-1A)

Genes expressed here: enriched, WBPaper00061651 (10):
F56C4.1, flp-24, K04C2.3, nlp-101, nlp-41, nssp-44, pgal-1, secs-1, ser-7, Y105C5B.17

Structure: IL1R
Inner labial neuron
Identifier: WBbt:0004551
Parent terms: is a IL1 neuron; is a head neuron; part of IL sensillum right; part of anterior ganglion (post)
